GPI anchored protein biosynthesis
Rattus norvegicus, Gene Ontology annotations

Any process leading to the post-translational modification of a protein with a GPI anchor to achieve full functional capacity of the protein.

Identifier: GO:0180046
Parent terms: is a protein maturation
Child terms with annotated genes: GPI anchor biosynthetic process (28); attachment of GPI anchor to protein (5); GPI anchor remodelling (4)
Aspect: biological process
Evidence codes: IDA direct assay; IEA electronic annotation; ISO sequence orthology

Genes annotated directly (7):
- Gpaa1 (glycosylphosphatidylinositol anchor attachment 1): involved in, IEA; ISO
- Mppe1 (metallophosphoesterase 1): involved in, IEA
- Pgap3 (post-GPI attachment to proteins phospholipase 3): involved in, ISO
- Pigk (phosphatidylinositol glycan anchor biosynthesis, class K): involved in, ISO
- Pigs (phosphatidylinositol glycan anchor biosynthesis, class S): involved in, IEA; ISO
- Pigt (phosphatidylinositol glycan anchor biosynthesis, class T): involved in, IEA; ISO
- Pigu (phosphatidylinositol glycan anchor biosynthesis, class U): involved in, IDA PMID:12802054; IEA; ISO

Further genes annotated to more specific terms (24):
Arv1, Cwh43, Dpm1, Dpm2, Pgap1, Pgap2, Pgap4, Piga, Pigb, Pigc, Pigf, Pigg, Pigh, Pigl, Pigm, Pign, Pigo, Pigp, Pigq, Pigv, Pigw, Pigx, Pigz, Slc30a5
